fatty acid beta-oxidation using acyl-CoA dehydrogenase
Homo sapiens, Harmonizome dataset GO Biological Process Annotations 2025

A fatty acid beta-oxidation pathway in which the initial step of each oxidation cycle, which converts an acyl-CoA to a trans-2-enoyl-CoA, is catalyzed by acyl-CoA dehydrogenase; the electrons removed by oxidation pass through the respiratory chain to oxygen and leave H2O as the product. Fatty acid beta-oxidation begins with the addition of coenzyme A to a fatty acid, and ends when only two or three carbons remain (as acetyl-CoA or propionyl-CoA respectively). (Gene Ontology, GO_0033539)

Link: http://amigo.geneontology.org/amigo/term/GO:0033539
Set type: biological process
Association: gene-biological process associations from curated gene annotations
Measurement: association by literature curation

Genes (11):
ACAD10, ACAD11, ACADL, ACADM, ACADS, ACADVL, ETFA, ETFB, ETFDH, GCDH, IVD
